# Fructose 6-phosphate

Organism: Homo sapiens
Source: Harmonizome dataset HMDB Metabolites of Enzymes
Set type: metabolite
Association: protein-metabolite associations by manual literature curation
Measurement: association by literature curation

Genes (18):
FBP1 FBP2 GFPT1 GFPT2 GNPDA1 GNPDA2 GPI MPI PFKFB1 PFKFB2 PFKFB3 PFKFB4 PFKL PFKM PFKP TALDO1 TIGAR TKT

Link: http://www.hmdb.ca/metabolites/HMDB00124
